GIGYF1
Homo sapiens, miEAA, miRTarBase mature

microRNAs (246):
hsa-miR-6758-5p, hsa-miR-204-5p, hsa-miR-1468-3p, hsa-miR-548aw, hsa-miR-4652-5p, hsa-miR-877-3p, hsa-miR-5587-3p, hsa-miR-548c-3p, hsa-miR-30c-5p, hsa-miR-6769a-3p, hsa-miR-622, hsa-miR-6748-5p, hsa-miR-3689a-3p, hsa-miR-6880-5p, hsa-miR-30e-5p, hsa-miR-4283, hsa-miR-515-3p, hsa-miR-18b-5p, hsa-miR-224-5p, hsa-miR-181b-5p, hsa-miR-3154, hsa-miR-1908-5p, hsa-miR-4516, hsa-miR-18a-5p, hsa-miR-660-3p,
hsa-miR-4796-3p, hsa-miR-6731-5p, hsa-miR-539-5p, hsa-miR-6077, hsa-miR-4731-5p, hsa-miR-92a-2-5p, hsa-miR-6769b-5p, hsa-miR-6130, hsa-miR-6760-5p, hsa-miR-6810-3p, hsa-miR-4262, hsa-miR-548f-5p, hsa-miR-650, hsa-miR-302b-3p, hsa-miR-4424, hsa-miR-4715-3p, hsa-miR-6829-3p, hsa-miR-654-5p, hsa-miR-548ah-5p, hsa-miR-6081, hsa-miR-520b-3p, hsa-miR-7151-3p, hsa-miR-548aj-5p, hsa-miR-4779, hsa-miR-541-3p,
hsa-miR-31-5p, hsa-miR-8089, hsa-miR-17-5p, hsa-miR-193b-3p, hsa-miR-181c-5p, hsa-miR-1249-5p, hsa-miR-377-3p, hsa-miR-4510, hsa-miR-511-5p, hsa-miR-3151-5p, hsa-miR-34a-5p, hsa-miR-19a-3p, hsa-miR-331-3p, hsa-miR-4802-5p, hsa-miR-6774-5p, hsa-miR-181d-5p, hsa-miR-9-5p, hsa-miR-887-5p, hsa-miR-4651, hsa-miR-4667-5p, hsa-miR-520a-3p, hsa-miR-5701, hsa-miR-4700-5p, hsa-miR-30a-5p, hsa-miR-302d-3p,
hsa-miR-3613-3p, hsa-miR-6715a-3p, hsa-miR-6842-5p, hsa-miR-615-3p, hsa-miR-6129, hsa-miR-6873-5p, hsa-miR-6778-5p, hsa-miR-181a-5p, hsa-miR-4437, hsa-miR-485-5p, hsa-miR-6779-5p, hsa-miR-1233-5p, hsa-miR-519d-3p, hsa-miR-4639-3p, hsa-miR-6798-5p, hsa-miR-3064-3p, hsa-miR-363-5p, hsa-miR-4489, hsa-miR-4722-5p, hsa-miR-4311, hsa-miR-6797-5p, hsa-miR-6810-5p, hsa-miR-520c-3p, hsa-miR-3934-3p, hsa-miR-4252,
hsa-miR-6780a-5p, hsa-miR-604, hsa-miR-449a, hsa-miR-5703, hsa-miR-20a-3p, hsa-miR-6767-3p, hsa-miR-3692-5p, hsa-miR-6879-5p, hsa-miR-20a-5p, hsa-miR-449c-5p, hsa-miR-548av-3p, hsa-miR-1262, hsa-miR-548g-5p, hsa-miR-3689b-3p, hsa-miR-647, hsa-miR-6756-5p, hsa-miR-30b-5p, hsa-miR-296-5p, hsa-miR-4330, hsa-miR-1324, hsa-miR-4749-3p, hsa-miR-4721, hsa-miR-3688-5p, hsa-miR-34b-5p, hsa-miR-4701-3p,
hsa-miR-362-3p, hsa-miR-3179, hsa-miR-34c-5p, hsa-miR-6820-5p, hsa-miR-9500, hsa-miR-6803-5p, hsa-miR-30c-1-3p, hsa-miR-302c-3p, hsa-miR-6791-3p, hsa-miR-520d-3p, hsa-miR-6745, hsa-miR-412-3p, hsa-miR-627-3p, hsa-miR-1303, hsa-miR-302a-3p, hsa-miR-1915-3p, hsa-miR-2355-5p, hsa-miR-3686, hsa-miR-6721-5p, hsa-miR-6764-5p, hsa-miR-323a-5p, hsa-miR-30c-2-3p, hsa-miR-1914-5p, hsa-miR-302e, hsa-miR-526b-3p,
hsa-miR-6715b-3p, hsa-miR-4685-5p, hsa-miR-30d-5p, hsa-miR-6830-3p, hsa-miR-373-3p, hsa-miR-8068, hsa-miR-20b-5p, hsa-miR-6756-3p, hsa-miR-608, hsa-miR-6752-5p, hsa-miR-519e-3p, hsa-miR-1827, hsa-miR-4756-5p, hsa-miR-5006-5p, hsa-miR-6515-5p, hsa-miR-4436b-3p, hsa-miR-6787-5p, hsa-miR-3127-3p, hsa-miR-5580-5p, hsa-miR-7843-5p, hsa-miR-6769a-5p, hsa-miR-520e-3p, hsa-miR-4739, hsa-miR-185-3p, hsa-miR-106a-5p,
hsa-miR-6127, hsa-miR-6801-3p, hsa-miR-372-3p, hsa-miR-1266-5p, hsa-miR-6751-5p, hsa-miR-6837-5p, hsa-miR-3612, hsa-miR-6766-5p, hsa-miR-3609, hsa-miR-4632-5p, hsa-miR-6835-5p, hsa-miR-6856-5p, hsa-miR-4699-3p, hsa-miR-33b-5p, hsa-miR-6133, hsa-miR-449b-5p, hsa-miR-33b-3p, hsa-miR-93-5p, hsa-miR-7515, hsa-miR-3123, hsa-miR-4650-5p, hsa-miR-4708-3p, hsa-miR-194-5p, hsa-miR-663a, hsa-miR-7110-5p,
hsa-miR-137-3p, hsa-miR-6734-3p, hsa-miR-512-3p, hsa-miR-7108-3p, hsa-miR-4700-3p, hsa-miR-24-3p, hsa-miR-5088-5p, hsa-miR-5589-5p, hsa-miR-328-5p, hsa-miR-210-5p, hsa-miR-4735-3p, hsa-miR-1273h-5p, hsa-miR-490-5p, hsa-miR-324-5p, hsa-miR-3191-3p, hsa-miR-329-3p, hsa-miR-19b-3p, hsa-miR-33a-5p, hsa-miR-6777-3p, hsa-miR-6826-3p, hsa-miR-4524b-3p, hsa-miR-4518, hsa-miR-2682-5p, hsa-miR-149-5p, hsa-miR-1321,
hsa-miR-6762-3p, hsa-miR-106b-5p, hsa-miR-6842-3p, hsa-miR-6768-5p, hsa-miR-3689c, hsa-miR-30b-3p, hsa-miR-4434, hsa-miR-6813-5p, hsa-miR-6085, hsa-miR-484, hsa-miR-6788-5p, hsa-miR-4668-3p, hsa-miR-6878-5p, hsa-miR-496, hsa-miR-6802-3p, hsa-miR-8085, hsa-miR-4524a-3p, hsa-miR-6735-5p, hsa-miR-6770-5p, hsa-miR-548x-5p, hsa-miR-6736-5p
